ZSCAN18 (zinc finger and SCAN domain containing 18)
Homo sapiens, GTRD 20.06

Method: at least one ChIP-seq meta-cluster of the factor in the promoter, -1000 to +100 bp from the transcription start site

Bound genes (55):
AC010327.5, AC022146.2, AC093503.1, AL360012.1, ARHGAP24, ATP5MF, ATP5MF-PTCD1, BRWD3, CABIN1, CALM3, CASC3, CCN1, CDC42EP4, CNTNAP2, CPSF2, DCP1A, DHX33, DRG2, ENSG00000239332, ENSG00000262099, ENSG00000274430, ENSG00000275198, ENSG00000276784, FCHSD2, GBA1,
GOLM2, GSTCD, INTS12, JPX, KAT6A, KDM1A, KLHDC9, LINC01132, MIR5188, MTF2, NDUFB1, NOP16, PPP5D1P, PPP6R1, PTCD1, RBFOX2, RNF220, RNU11, SMAP2, SMARCD2, SMG7, SMG7-AS1, SNHG7, SRFBP1, STAT6,
STX6, TCF3, TSEN15, UBC, ZKSCAN2
